vacuolar transport
Homo sapiens, Harmonizome dataset GO Biological Process Annotations 2023

The directed movement of substances into, out of or within a vacuole. (Gene Ontology, GO_0007034)

Link: http://amigo.geneontology.org/amigo/term/GO_0007034
Set type: biological process
Association: gene-biological process associations from curated gene annotations
Measurement: association by literature curation

Genes (47):
- ALS2 (alsin Rho guanine nucleotide exchange factor ALS2)
- AP1G1 (adaptor related protein complex 1 subunit gamma 1)
- AP1G2 (adaptor related protein complex 1 subunit gamma 2)
- AP3D1 (adaptor related protein complex 3 subunit delta 1)
- ARSB (arylsulfatase B)
- ATP13A2 (ATPase cation transporting 13A2)
- ATP6V0D1 (ATPase H+ transporting V0 subunit d1)
- ATP6V0D2 (ATPase H+ transporting V0 subunit d2)
- BECN1 (beclin 1)
- BECN2 (beclin 2)
- CHMP1A (charged multivesicular body protein 1A)
- CHMP1B (charged multivesicular body protein 1B)
- CHMP2A (charged multivesicular body protein 2A)
- CHMP2B (charged multivesicular body protein 2B)
- CHMP3 (charged multivesicular body protein 3)
- CHMP7 (charged multivesicular body protein 7)
- GRN (granulin precursor)
- HGSNAT (heparan-alpha-glucosaminide N-acetyltransferase)
- HSPA1A (heat shock protein family A (Hsp70) member 1A)
- IGF2R (insulin like growth factor 2 receptor)
- LRP1 (LDL receptor related protein 1)
- LYSET (lysosomal enzyme trafficking factor)
- M6PR (mannose-6-phosphate receptor, cation dependent)
- NEDD4 (NEDD4 E3 ubiquitin protein ligase)
- NPC1 (NPC intracellular cholesterol transporter 1)
- PCSK9 (proprotein convertase subtilisin/kexin type 9)
- PIK3R4 (phosphoinositide-3-kinase regulatory subunit 4)
- PSAP (prosaposin)
- SPTBN5 (spectrin beta, non-erythrocytic 5)
- TMEM106B (transmembrane protein 106B)
- USE1 (unconventional SNARE in the ER 1)
- VIPAS39 (VPS33B interacting protein, apical-basolateral polarity regulator, spe-39 homolog)
- VPS13A (vacuolar protein sorting 13 homolog A)
- VPS13C (vacuolar protein sorting 13 homolog C)
- VPS13D (vacuolar protein sorting 13 homolog D)
- VPS37A (VPS37A subunit of ESCRT-I)
- VPS37B (VPS37B subunit of ESCRT-I)
- VPS37C (VPS37C subunit of ESCRT-I)
- VPS37D (VPS37D subunit of ESCRT-I)
- VPS41 (VPS41 subunit of HOPS complex)
- VPS51 (VPS51 subunit of GARP complex)
- VPS52 (VPS52 subunit of GARP complex)
- VPS53 (VPS53 subunit of GARP complex)
- VPS54 (VPS54 subunit of GARP complex)
- VPS8 (VPS8 subunit of CORVET complex)
- VTI1A (vesicle transport through interaction with t-SNAREs 1A)
- VTI1B (vesicle transport through interaction with t-SNAREs 1B)
